axoneme
Bos taurus, Gene Ontology annotations

The bundle of microtubules and associated proteins that forms the core of cilia (also called flagella) in eukaryotic cells and is responsible for their movements.

Identifier: GO:0005930
Synonyms: ciliary axoneme; cilium axoneme; flagellar axoneme; flagellum axoneme
Parent terms: is a cellular anatomical structure; part of cytoskeleton; part of ciliary plasm
Child terms with annotated genes: radial spoke (9); axonemal dynein complex (16); axonemal microtubule (53); axonemal basal plate (1); axonemal doublet microtubule (46); proximal portion of axoneme (1); distal portion of axoneme (1); outer dynein arm docking complex (5); axonemal central apparatus (4)
Aspect: cellular component
Evidence codes: IBA biological aspect of ancestor; IDA direct assay; IEA electronic annotation; ISS sequence or structural similarity

Genes annotated directly (14):
- ARL6 (ADP ribosylation factor like GTPase 6): is active in, IBA | located in, IDA PMID:20603001; IEA
- ATG5 (autophagy related 5): located in, ISS
- CCDC39 (coiled-coil domain 39 molecular ruler complex subunit): located in, IEA; ISS | is active in, IBA
- CFAP161 (cilia and flagella associated protein 161): is active in, IEA | located in, IEA
- CFAP206 (cilia and flagella associated protein 206): is active in, IBA | located in, ISS; IEA
- DNAAF1 (dynein axonemal assembly factor 1): is active in, IBA | located in, IEA; ISS
- DRC1 (dynein regulatory complex subunit 1): is active in, IBA | located in, IDA PMID:23354437; IEA
- GLI2 (GLI family zinc finger 2): part of, IEA
- GLI3 (GLI family zinc finger 3): part of, IEA
- MAP1LC3B (microtubule associated protein 1 light chain 3 beta): located in, ISS
- PRKACA (protein kinase cAMP-activated catalytic subunit alpha): colocalizes with, IEA
- PRKAR1A (protein kinase cAMP-dependent type I regulatory subunit alpha): colocalizes with, IEA
- PRKAR2A (protein kinase cAMP-dependent type II regulatory subunit alpha): colocalizes with, IEA
- SPEF1 (sperm flagellar 1): located in, IEA; ISS | is active in, IBA

Genes annotated directly: located in, IEA (94):
AK8, AMBRA1, ATG14, B9D2, C3H1orf87, CCDC146, CCDC181, CCDC40, CFAP107, CFAP126, CFAP141, CFAP144, CFAP20, CFAP210, CFAP221, CFAP251, CFAP276, CFAP300, CFAP45, CFAP52, CFAP53, CFAP57, CFAP61, CFAP77, CFAP90,
CFAP91, CFAP95, CIMIP2B, CIMIP2C, CLXN, CYB5D1, DNAH1, DNAH12, DNAH14, DNAH3, DNAH5, DNAH6, DNAH7, DNAH8, DNAH9, DNAI1, DNAI2, DNAI4, DNAL1, DNAL4, DRC3, DRC7, DYNC2H1, DYNC2I2, DYNLT4,
EFCAB6, EFHB, EFHC1, EFHC2, ENKD1, ENKUR, ERICH3, IFT80, KIFAP3, MARK4, NEK8, NME7, NPHP1, NUBP1, NUBP2, ODAD2, ODAD4, PACRG, PIERCE1, PIERCE2, RIBC2, RPGRIP1, RPGRIP1L, RSPH10B, RSPH3,
SEPTIN9, SPACA9, SPAG16, SPAG6, SPAG8, SPATA7, TCHP, TEKT1, TEKT2, TEKT3, TEKT4, TEKT5, TEKTIP1, TOGARAM1, TTLL1, TUBB4A, TULP3, WDPCP, WDR11

Genes annotated directly: is active in, IBA | located in, IEA (14):
- DNAH2 (dynein axonemal heavy chain 2)
- WDR35 (WD repeat domain 35)
- IFT140 (intraflagellar transport 140)
- RSPH4A (radial spoke head component 4A)
- RP1 (RP1 axonemal microtubule associated)
- ODAD1 (outer dynein arm docking complex subunit 1)
- DNAH11 (dynein axonemal heavy chain 11)
- TTLL8 (tubulin tyrosine ligase like 8)
- DYNC2LI1 (dynein cytoplasmic 2 light intermediate chain 1)
- RSPH9 (radial spoke head component 9)
- CFAP43 (cilia and flagella associated protein 43)
- DCDC2 (doublecortin domain containing 2)
- IFT54 (intraflagellar transport 54)
- RSPH6A (radial spoke head 6 homolog A)

Genes annotated directly: located in, ISS; IEA (7):
CFAP68 DRC4 GABARAP MNS1 ODAD3 SEPTIN7 SSNA1

Genes annotated directly: is active in, IBA (14):
- LCA5L (lebercilin LCA5 like)
- DNAI7 (dynein axonemal intermediate chain 7)
- LCA5 (lebercilin LCA5)
- DYDC2 (DPY30 domain containing 2)
- BBS7 (Bardet-Biedl syndrome 7)
- DRC2 (dynein regulatory complex subunit 2)
- CCDC63 (coiled-coil domain containing 63)
- CFAP263 (cilia and flagella associated protein 263)
- LRRC51 (leucine rich repeat containing 51)
- CCSAP (centriole, cilia and spindle associated protein)
- DYDC1 (DPY30 domain containing 1)
- INPP5E (inositol polyphosphate-5-phosphatase E)
- RP1L1 (RP1 like 1)
- CFAP36 (cilia and flagella associated protein 36)

Further genes annotated to more specific terms (24):
KIF9, DYNC1I2, SPMIP11, IQUB, DNAAF19, ROPN1L, SPMIP8, NME5, IFT70B, IFT70A, CIMIP2A, RIBC1, DNAI3, SPMIP9, TEKTL1, SAXO1, SPMIP10, TUBB4B, CEP162, CCDC13, TUBA1A, SPAG17, TSSK6, SAXO4
